oxidoreductase activity, acting on the CH-NH group of donors, oxygen as acceptor
Homo sapiens, Gene Ontology annotations

Catalysis of an oxidation-reduction (redox) reaction in which a CH-NH group acts as a hydrogen or electron donor and reduces oxygen.

Identifier: GO:0016647
Parent terms: is a oxidoreductase activity, acting on the CH-NH group of donors
Child terms with annotated genes: sarcosine oxidase activity (1); polyamine oxidase activity (2); L-pipecolate oxidase activity (1)
Aspect: molecular function
Evidence codes: IEA electronic annotation

Genes annotated directly (1):
- PIPOX (pipecolic acid and sarcosine oxidase): enables, IEA

Further genes annotated to more specific terms (2):
- PAOX (polyamine oxidase)
- SMOX (spermine oxidase)
